Compound: THYMOL
Species: Homo sapiens
Database: DSigDB
Evidence: text mining of abstracts

Genes named with it (1):
- AURKB (aurora kinase B): PMID 23572692, 21914442, 24057926, 21986213, 24694198
